Organism: Mus musculus
Source: TFLink, small- and large-scale evidence

Targets (56):
Abca4 Acin1 Ano6 Arhgap17 Armc8 Ate1 Atp5mg Bclaf1 Brsk2 Cdc27 Cenpu Creb1 Csnk1g3 Dab2ip Deaf1 Ercc4 Etnk1 Extl3 Fam3a Gdpd5 Gipc1 H4c1 Ikbkg Impa1 Ino80
Inpp4b Kctd5 Kdm3a Kmt2a Lclat1 Lman1 Mark2 Mta2 Myl4 Notch4 Pank2 Pde12 Pigyl Pipox Ppp1r37 Rabep2 Ski Snx12 Sox5 Tada1 Tbc1d9b Tcf4 Tmem80 Tp63 Tspan6
U2af2 Ube2m Upf3b Wac Yipf6 Zbtb20

Transcription factor: Satb2 (special AT-rich sequence binding protein 2)
